# hemochromatosis type 4

Organism: Homo sapiens
Source: Rat Genome Database disease ontology annotations
Evidence codes: EXP inferred from experiment; IAGP association of genotype and phenotype; ISS sequence or structural similarity

A hemochromatosis that has material basis in heterozygous mutation in the SLC40A1 gene on chromosome 2q32.

Genes annotated directly (1):
- SLC40A1 (solute carrier family 40 member 1): EXP from CTD; IAGP from ClinVar; IAGP from OMIM; 19 more

Identifier: DOID:0111028
Synonyms: autosomal dominant hereditary hemochromatosis; ferroportin disease; hemochromatosis, autosomal dominant; hemochromatosis due to defect in ferroportin; HFE4
Parent terms: is a hemochromatosis
